microRNA set: MRPS6
Species: Homo sapiens
Database: miEAA, miRTarBase mature

microRNAs (1):
hsa-miR-17-5p
